histone H4K12 acetyltransferase activity
Homo sapiens, Gene Ontology annotations

Catalysis of the reaction: acetyl-CoA + histone H4 L-lysine (position 12) = CoA + histone H4 N6-acetyl-L-lysine (position 12).

Identifier: GO:0043997
Synonyms: histone acetylase activity (H4-K12 specific); histone acetyltransferase activity (H4-K12 specific); histone H4-K12 acetyltransferase activity; histone lysine N-acetyltransferase activity (H4-K12 specific)
Parent terms: is a histone H4 acetyltransferase activity
Aspect: molecular function
Evidence codes: IDA direct assay; NAS non-traceable author statement

Genes annotated directly (11):
- ING4 (inhibitor of growth family member 4): contributes to, IDA PMID:16387653
- HAT1 (histone acetyltransferase 1): enables, IDA PMID:22615379
- BRD1 (bromodomain containing 1): contributes to, IDA PMID:16387653
- BRPF3 (bromodomain and PHD finger containing 3): contributes to, IDA PMID:16387653
- MEAF6 (MYST/Esa1 associated factor 6): contributes to, IDA PMID:16387653
- BRPF1 (bromodomain and PHD finger containing 1): contributes to, IDA PMID:16387653
- JADE2 (jade family PHD finger 2): enables, IDA PMID:16387653
- KAT7 (lysine acetyltransferase 7): enables, IDA PMID:16387653
- ING3 (inhibitor of growth family member 3): enables, IDA PMID:16387653
- KAT6A (lysine acetyltransferase 6A): enables, IDA PMID:11742995
- JADE1 (jade family PHD finger 1): contributes to, IDA PMID:16387653

Complexes and other annotated entities (8):
- HBO1-5.1 histone acetyltransferase complex: enables, IDA PMID:16387653
- Cytoplasmic histone acetyltransferase type B, HAT1 complex: enables, NAS PMID:22615379
- HBO1-5.2 histone acetyltransferase complex: enables, IDA PMID:16387653
- HBO1-4.2 histone acetyltransferase complex: enables, IDA PMID:16387653
- HBO1-4.3 histone acetyltransferase complex: enables, IDA PMID:16387653
- HBO1-4.1 histone acetyltransferase complex: enables, IDA PMID:16387653
- NSL histone acetyltransferase complex: enables, IDA PMID:20018852
- HBO1-5.3 histone acetyltransferase complex: enables, IDA PMID:16387653
